# Biosynthesis of aspirin-triggered D-series resolvins

Organism: Rattus norvegicus
Source: Reactome, Enrichment Map gene sets
Note: members projected from human orthologs

Genes (3):
- Lta4h (leukotriene A4 hydrolase)
- Alox5 (arachidonate 5-lipoxygenase)
- Gpx4 (glutathione peroxidase 4)

Identifier: 10186941
